Organism: Macaca mulatta
Source: Gene Ontology annotations
Aspect: biological process
Evidence codes: IEA electronic annotation

Genes annotated directly: involved in, IEA (5):
- FBF1 (Fas binding factor 1)
- PKN2 (protein kinase N2)
- RHOA (ras homolog family member A)
- VCL (vinculin)
- WDR1 (WD repeat domain 1)

Further genes annotated to more specific terms (37):
- CDC45 (cell division cycle 45)
- CDH5 (cadherin 5)
- CLDN1 (claudin 1)
- CLDN10 (claudin 10)
- CLDN11 (claudin 11)
- CLDN14 (claudin 14)
- CLDN15 (claudin 15)
- CLDN16 (claudin 16)
- CLDN18 (claudin 18)
- CLDN19 (claudin 19)
- CLDN20 (claudin 20)
- CLDN22 (claudin 22)
- CLDN23 (claudin 23)
- CLDN24 (claudin 24)
- CLDN25 (claudin 25)
- CLDN3 (claudin 3)
- CLDN4 (claudin 4)
- CLDN6 (claudin 6)
- CLDN7 (claudin 7)
- CLDN8 (claudin 8)
- DLG1 (discs large MAGUK scaffold protein 1)
- ECT2 (epithelial cell transforming 2)
- ESAM (endothelial cell adhesion molecule)
- F6Z8S4
- FRMPD2 (FERM and PDZ domain containing 2)
- GRHL2 (grainyhead like transcription factor 2)
- MARVELD2 (MARVEL domain containing 2)
- MARVELD3 (MARVEL domain containing 3)
- MPP7 (MAGUK p55 scaffold protein 7)
- OCEL1 (occludin/ELL domain containing 1)
- OCLN (occludin)
- PAK2 (p21 (RAC1) activated kinase 2)
- PECAM1 (platelet and endothelial cell adhesion molecule 1)
- POF1B (POF1B actin binding protein)
- RAB13 (RAB13, member RAS oncogene family)
- RAMP2 (receptor activity modifying protein 2)
- TBCD (tubulin folding cofactor D)

GO term: apical junction assembly
The formation of an apical junction, a functional unit located near the cell apex at the points of contact between epithelial cells composed of the tight junction, the zonula adherens junction and the desmosomes, by the aggregation, arrangement and bonding together of its constituents.
Identifier: GO:0043297
Synonyms: apical junction complex assembly
Parent terms: is a cell-cell junction assembly
Child terms with annotated genes: bicellular tight junction assembly (37)
